Phenotype: ocellar retinula cell
Species: Drosophila melanogaster
Database: FlyBase phenotype annotations (phenotypic class, or the anatomical structure affected)
Description: Photoreceptor cell of an adult ocellus. It expresses the violet-sensitive Rh2 (Jean-Guillaume and Kumar, 2022). Its axons are found proximal to its nucleus, and they target their corresponding ocellar ganglion (Caldwell et al., 2007). The lateral ocelli each have around 100 photoreceptor cells, whereas the medial one has around 75 (Dorkenwald et al., 2024). Some of these cells directly target the lobula or lobula plate (Jean-Guillaume and Kumar, 2022). These cells aid flight stabilization and augment the phototactic response (Jean-Guillaume and Kumar, 2022). They form simpler circuits with fewer connections before reaching the central brain, resulting in faster transmission of information (Jean-Guillaume and Kumar, 2022).
Identifier: FBbt:00004242
Synonyms: ocellar photoreceptor cell; ocellus photoreceptor; ocellus retinula cell
Parent terms: is a sensory organ cell; is a rhabdomeric photoreceptor cell; is a adult sensory neuron
Child terms with annotated genes: ocellus rhabdomere (4); ocellus pigment granule (6)

Genes whose perturbation gives this phenotype (4):
- crb (crumbs): crb<8F105> PMID:22608020; crb<11A22> PMID:22608020
- rdgB (retinal degeneration B): rdgB<2> PMID:8601298
- gl (glass): gl<none>; gl<3>
- rdgA (retinal degeneration A): rdgA<3> PMID:8601298

Further genes annotated to more specific terms (7):
kar, norpA, oc, po, rs, v, w
